Organism: Homo sapiens
Source: KEA3, PIPs library
Content: binding partners predicted by PIPs

Interacting proteins (16):
FYN, GRIN2D, INSR, JAK2, KIT, NRAS, PDGFRA, PDGFRB, PDPK1, RHOB, RPSA, STAT1, STAT3, STAT5A, WAS, WIPF1

Kinase: PIK3CB (phosphatidylinositol-4,5-bisphosphate 3-kinase catalytic subunit beta)
